phloem loading
Arabidopsis thaliana, Gene Ontology annotations

The process of loading solutes into the sieve tube or companion cell of the phloem for long distance transport from source to sink.

Identifier: GO:0110126
Parent terms: is a phloem transport
Child terms with annotated genes: phloem sucrose loading (2); phloem nitrate loading (1); phloem glucosinolate loading (2)
Aspect: biological process
Evidence codes: IMP mutant phenotype

Genes annotated directly (2):
- AAP2 (amino acid permease 2): acts upstream of or within, IMP PMID:21075769
- AT5G53730 (Late embryogenesis abundant (LEA) hydroxyproline-rich glycoprotein family): acts upstream of or within, IMP PMID:23715470

Further genes annotated to more specific terms (5):
GTR1, GTR2, HPT1, NRT1.9, VTE1
